NPAS4 (neuronal PAS domain protein 4)
Homo sapiens, ChEA3 tissue library, skin

Content: genes co-expressed with the factor in samples of this tissue

Co-expressed genes (300):
CSNK1A1P3, RP11-404K5.1, RP11-145A3.4, RP11-852E15.1, GEMIN8P4, GS1-115M3.4, RP11-460N20.3, OR2D3, RP11-393N4.1, CKS1BP7, RPS3AP24, OR1Q1, RPL27P12, AL513412.1, SNRPGP17, RP4-559A3.7, RP11-137D19.1, EZH2P1, CTD-2320J21.1, BEX1, TMED6, ELSPBP1, TAS2R10, HMGN2P21, ODAD2P1,
H2AZP3, RP4-607J2.1, RP11-404K5.2, RP11-681H10.1, PTMS, SERPINH1, RP11-90D4.4, SCN3A, AMH, RPL23AP4, FLNA, INPPL1, PDLIM7, FKBP4P6, SPEG, RP1-223D17.1, PMS2P11, MYL9, TAGLN, CFL1, HMGN2P9, DBN1, HGFAC, AP000641.1, ARHGEF17,
CCDC116, LASP1, STBD1, HMGN2P47, LMNB2, RP11-680L20.1, RP11-551L14.7, FOXM1, HS3ST5, RP11-220H4.6, ITGA7, C1QL1, XPOTP1, KIFC1, DAGLA, KCNA3, TEAD4, NLGN2, ATN1, ZYX, RECQL4, CNN1, TAF5, LLGL1, GANAB,
RPL12P28, GNG13, CTB-50L17.10, DLG4, AQP7P4, PXDN, ZBTB12, HMGN2P35, RP11-686G8.1, RNF182, CTD-2318O12.1, ACTN1, PTOV1, ACTA2, ADAMTS7, FAM171A2, RP11-1085N6.1, IQSEC3, RPS10P21, CDH24, TUBB, CTB-51E13.1, RPL26P34, GTSE1, BCAR1,
CALM3, ACTN4, SCARF2, PRKACA, YWHAH, RAVER1, CREB3L1, SPEM1, UHRF1, ERCC2, POFUT2, CTD-2530H12.5, B4GALNT1, ADGRB2, AP2M1, HCFC1, SYDE1, MCM5, LMNB1, FLNC, LXN, CTC-756D1.1, TACC3, DAP, CAVIN1,
BRSK1, CDKL4, MGRN1, CTPS1, CHTF18, PRRC2A, LMF2, CPLX2, LMOD1, SRRT, SMARCB1, CPSF1, ABL1, RP11-1029M24.4, FGFRL1, KHSRP, DNMT1, UBE2SP1, DTX3, GNA12, HMGB1P30, MYO1C, RPL34P21, ZSWIM9, CENPO,
POLA2, RP11-183C12.1, SPINDOC, TMEM240, TIMELESS, LOXL2, FKBP10, ASF1B, AFAP1, FERMT2, MYH10, QSOX2, RHBDL3, CIBAR1P1, RP11-420O16.2, MAPK8IP1, MDC1, SNRPEP10, COL1A1, MYH9, SSRP1, CARM1, MAGED4B, TCF3, HNRNPUL1,
CBX3P4, RAB11FIP3, E2F1, PTK7, PKN1, CPSF7, COTL1, TAF6, SLC39A7, ARHGAP33, MLLT1, NCAPD2, EDC4, SIGLEC22P, ANKRD52, LL0XNC01-240C2.1, SBK2, NECTIN2, ZC3H7B, ZNF512B, U2AF2, TGFB1I1, HNRNPUL2-BSCL2, MED25, TLN1,
FSTL1, LOXL1, ARHGEF25, AC010900.2, MAGED1, KIF18B, NDOR1, SPATA25, FAM47E-STBD1, TYMS, INCENP, RP11-810D13.1, PI4KA, TENM3, XPO6, TPM4, DPYSL3, ATP8B2, TROAP, DDX12P, ACTG1, RAP1AP, FANCA, RASD2, SF3A2,
CNTNAP1, ZC3H18, DMPK, FAM168A, GNA11, COL4A2, MCM2, CNOT3, TONSL, AC138969.4, PACS1, CNIH2, PLEKHO1, MBD3, PEG10, GNAO1, SNRNP200, CUEDC1, PKN3, FZD2, SCYL1, FAM234A, NHLH1, HIRA, NUP62,
ATXN2L, ARHGAP17, SART1, KLC2, GLYR1, CTXN1, FAM219A, DVL3, RPL23AP39, TMEM121B, PCNX3, TK1, KCNH2, CMTM1, ANXA6, TEX261, RP11-121C6.4, SRCAP, FSCN2, BLOC1S5-TXNDC5, TAL2, VCL, H2AX, SETD1A, RAD51AP1,
RP4-740C4.5, ACTG2, DAPK3, BIN1, PLOD1, ATP2B3, GPR156, CCDC73, PLK1, PLEKHG2, EFEMP2, POLD1, HS6ST1, CTD-2312P21.1, PPME1, PPP5C, CCN1, CTIF, PRKCSH, ADAMTS7P1, PFAS, MEGF8, ZNF469, CNTN2, GNAI2
